Organism: Danio rerio
Source: Gene Ontology annotations
Aspect: biological process
Evidence codes: IBA biological aspect of ancestor

Genes annotated directly (1):
- parn (poly(A)-specific ribonuclease (deadenylation nuclease)): involved in, IBA

GO term: priRNA 3'-end processing
The process of forming the mature 3' end of a priRNA molecule.
Identifier: GO:1990431
Synonyms: primal small RNA 3'-end processing; priRNA 3' end processing
Parent terms: is a regulatory ncRNA 3'-end processing
